Organism: Mus musculus
Source: miEAA, GO Annotations indirect mature

microRNAs (44):
- mmu-miR-26a-5p
- mmu-miR-328-3p
- mmu-miR-449c-5p
- mmu-miR-298-5p
- mmu-miR-129-1-3p
- mmu-miR-223-3p
- mmu-miR-546
- mmu-miR-34c-5p
- mmu-miR-340-5p
- mmu-miR-24-3p
- mmu-miR-143-5p
- mmu-miR-34b-5p
- mmu-miR-144-3p
- mmu-miR-882
- mmu-miR-301b-3p
- mmu-miR-3065-5p
- mmu-miR-449b
- mmu-miR-203-3p
- mmu-miR-709
- mmu-miR-425-5p
- mmu-miR-17-5p
- mmu-miR-5110
- mmu-miR-1943-5p
- mmu-miR-185-5p
- mmu-miR-495-3p
- mmu-miR-19b-3p
- mmu-miR-34a-5p
- mmu-miR-1192
- mmu-miR-363-5p
- mmu-miR-541-5p
- mmu-miR-3473a
- mmu-miR-7b-5p
- mmu-miR-101a-3p
- mmu-miR-132-3p
- mmu-let-7b-5p
- mmu-miR-101b-3p
- mmu-miR-30e-5p
- mmu-miR-136-5p
- mmu-miR-9-5p
- mmu-miR-1946a
- mmu-miR-129-2-3p
- mmu-miR-1946b
- mmu-miR-297a-5p
- mmu-miR-449a-5p

microRNA set: microtubule polymerization (GO:0046785)
